Organism: Homo sapiens
Source: miEAA, miRTarBase mature

microRNAs (15):
hsa-miR-155-5p, hsa-miR-361-5p, hsa-miR-3658, hsa-miR-3936, hsa-miR-3973, hsa-miR-4662a-3p, hsa-miR-4714-3p, hsa-miR-503-3p, hsa-miR-505-3p, hsa-miR-520g-3p, hsa-miR-520h, hsa-miR-541-5p, hsa-miR-548at-5p, hsa-miR-649, hsa-miR-92a-3p

microRNA set: VBP1
